HP_HYPERTRICHOSIS
Homo sapiens, MSigDB 2026.2.Hs, Human Phenotype Ontology

Hypertrichosis. Hypertrichosis is increased hair growth that is abnormal in quantity or location. [https://orcid.org/0000-0002-0736-9199]

Exact source: HP:0000998

Members (320):
ABCA5, ABCC9, ACTB, ADAMTS2, ADAMTS3, ADAMTSL2, ADAT3, AFF3, AFF4, AFG2A, AHDC1, AIP, ALG9, ALK, AMMECR1, ANKRD11, ARID1A, ARID1B, ARID2, ARL3, ARX, ASH1L, ASXL1, ASXL2, ASXL3,
ATP6V1B2, B3GLCT, BAP1, BCAS3, BGN, BICRA, BLM, BMP2, BORCS8, BPTF, BRAF, BRD4, CACHD1, CASP2, CCDC47, CDC42, CDC42BPB, CDH11, CDH2, CDK10, CDKL5, CDKN2A, CDON, CERT1, CHASERR,
CHD5, CHMP1A, CHRNA7, CHSY1, CKAP2L, CLCN3, CLP1, CNTNAP2, COG7, COX5A, CREBBP, CSNK2A1, CTCF, CTNNB1, CTSC, CUL4B, CWF19L1, DDB1, DHRSX, DHX30, DOCK7, DOT1L, DPAGT1, DPF2, DYM,
EBF3, EDN3, EDNRB, EHMT1, EIF4A2, ELFN1, EMC10, EMILIN1, EP300, ERLIN2, ESAM, FBN1, FBXL4, FBXO28, FBXO31, FEM1B, FGF3, FGFR1, FHL1, FLNA, FOSL2, FRA10AC1, FREM1, GABRA3, GATA1,
GJA5, GJA8, GJB4, GLB1, GNA14, GNB2, GNE, GNS, GPC3, GPR101, GTF3C3, HDAC8, HEATR3, HECTD4, HGSNAT, HID1, HIVEP2, HMGA2, HNRNPU, HSPA9, IARS2, IDS, IGF1R, IL1RAPL1, IL6ST,
INSR, JARID2, JKAMP, KATNB1, KCNH1, KCNK4, KCNMA1, KCNN3, KDM1A, KDM2B, KDM4B, KDM6A, KDM6B, KIAA0753, KICS2, KIF26A, KIFBP, KIT, KLF13, KMT2A, KMT2D, KNL1, KNSTRN, KRT10, LEMD3,
LTBP3, MAB21L1, MAN2B1, MAP1B, MAPK1, MAPRE2, MARK2, MASP1, MAU2, MBD5, MED13, MED16, MED27, MITF, MT-CO1, MT-CO2, MT-CO3, MT-ND1, MT-ND4, MT-ND5, MT-ND6, MT-TF, MT-TH, MT-TL1, MT-TQ,
MT-TS1, MT-TS2, MT-TW, NAGLU, NANS, NDST1, NDUFA12, NECTIN1, NEU1, NFIX, NIPBL, NKX6-2, NMNAT1, NOTCH2, NOTCH3, NRAS, NSUN2, NUDT2, NUS1, OGT, PACS1, PACS2, PAN2, PAX3, PCDHGC4,
PGM2L1, PHF8, PHIP, PIGN, PIGU, PIK3CD, PLCB4, PLOD1, POLR3A, PPFIA3, PPOX, PPP1R15B, PRKAR1A, PRKG2, PRR12, PSMB8, PSMC3, PSMD12, PTBP1, PTCH1, PUF60, RAB18, RAB34, RAB3GAP1, RAC1,
RAD21, RAF1, RAI1, RNF125, RNU5B-1, RPS23, RUSC2, SCN4A, SETBP1, SETD5, SGSH, SLC1A4, SLC25A24, SLC29A3, SLC32A1, SLC4A10, SMARCA2, SMARCA4, SMARCB1, SMARCC2, SMARCD1, SMARCE1, SMC1A, SMC3, SMCHD1,
SMPD4, SMS, SNAI2, SNX14, SOX10, SOX11, SOX4, SOX5, SPEN, SPOP, SPTBN1, SRCAP, SRD5A3, STAG1, SUZ12, TAF1, TAF4, TAF6, TALDO1, TASP1, TBCD, TBCK, TERT, TFE3, TLK2,
TMCO1, TMEM147, TMEM94, TOE1, TP53, TRAIP, TRAPPC10, TRAPPC9, TRIM8, TRIO, TRMT1, TRMT10A, TTI2, TUBGCP2, TWIST2, UBAP2L, UBE2A, UBR5, UBR7, UFC1, UGDH, UGP2, UNC13A, UQCC2, UROD,
UROS, USP9X, VPS33A, VPS37A, WAC, WARS1, WBP11, WDR83OS, WNT4, XYLT1, ZBTB20, ZEB2, ZFX, ZIC2, ZMYND11, ZNF292, ZNF407, ZNF699, ZNF711, ZNRF3
